Organism: Homo sapiens
Source: Enrichr library Jensen COMPARTMENTS
Set type: proteins located in a subcellular compartment
Resource: http://compartments.jensenlab.org/

Genes (14):
CDK11A, CDK11B, CDK19, DNAJC15, DNAJC19, HSPA4, HSPA9, PADI2, PAM16, PURA, TCOF1, TIMM17A, TIMM21, TIMM44

Gene set: Presequence translocase-associated import motor
